# PIN1 (peptidylprolyl cis/trans isomerase, NIMA-interacting 1)

Organism: Homo sapiens
Source: ChEA3 tissue library, heart
Content: genes co-expressed with the factor in samples of this tissue

Co-expressed genes (300):
MRPL28 DGCR6L MCRIP1 VPS28 SPSB3 ZFTRAF1 FASTK FAM3A CUEDC2 RBM42 SIVA1 REX1BD UCK1 DYNC2I2 SGTA POLD2 R3HCC1 PAXX ANTKMT PMPCA NDUFA11 ABHD17A TMEM129 NOSIP MRPS26
ECI1 BCAT2 NUDT16L1 CDC34 FBXL15 HSPBP1 WDR83OS SCAND1 MRPL43 MIGA2 METTL26 CCDC106 HIGD2A CHLSN MAP2K2 OXLD1 GTPBP6 NT5C MBD3 HSD17B10 CIAO3 AURKAIP1 SSNA1 RAB11B GPS1
SELENOO ISOC2 TRABD TRIR ERI3 ATP5F1D STX10 PGAP3 RABEP2 ATG4D RTL8C ARRDC1 AIP SHARPIN CLPP HEXD TIMM17B MCRS1 TELO2 PSMC3 FAM89B PTGES2 GLI4 SF3B5 TSSC4
DUS1L URM1 MPND ADCK5 RPP25L HRAS POLR2I ABHD8 SCRN2 ERCC1 MRPL12 UBL7 LRRC14 DNPH1 RANGRF ROGDI NDUFB11 ATP5MC2 THAP4 FPGS DCXR MRPL38 RHOT2 PTDSS2 ARF5
ZNF358 PDXP YJU2B CCS SNRNP25 LAMTOR1 SH2B1 MZT2B APBB1 EGLN2 RGL2 NDUFAF3 FKBP2 NDUFB8 DPP7 VEGFB PUF60 EIF3G NELFB COQ8B CHMP1A REPIN1 CTDSP1 SDR39U1 PREB
PSMB6 GUK1 PMF1 ACTR1B ZNF580 LRP3 ZNF787 HSF1 CDK9 PTPA ZNF511 MAF1 NPEPL1 RTL8A MIB2 SNTA1 RAB40C HACL2 ZMAT5 MRPS34 UBL5 PRKAR1B USF2 SELENOW SLC39A3
EEFSEC ZNHIT1 NAXE BAD KLHDC3 CTBP1 FKBP8 CDIPT HDHD5 INTS11 C19orf53 BAK1 BABAM1 TBCB C8orf82 PPP1R37 TMED1 RING1 C16orf86 NECAB3 GPSM1 NDUFS8 PCBP4 ASPSCR1 TP53I13
GAMT SGSM3 CIAO2B NDUFA13 TMEM201 COA3 LAGE3 PIGQ CRIP2 SLC66A2 BANF1 PCIF1 SAMD1 SH3GLB2 PLEKHH3 PPP5C DRAP1 ZNF768 DHPS RNASEH2C HSPB1 PRADC1 TPRN COPE PPP1CA
NME3 MUS81 ZC3H3 SSBP4 MCAT MRPL23 PPP2R1A EMC6 FLOT1 RNF5 PNKP MRPS24 SLX9 IDH3G TMEM203 DCTN3 SDHAF1 DMAC2 TUFM FAAP100 MLST8 CD2BP2 ALDH4A1 PEX16 SLC33A2
HINT2 LIN7B COMTD1 CRELD1 ZNF219 ENDOG BORCS6 ELOB NFKBIL1 SART1 TUSC2 PPP2R3B KLHDC8B SRF ACAP3 RFNG ZBTB48 VPS4A OTUB1 RPS19BP1 INTS15 SLC2A4RG TAF6L PRDX2 FIZ1
HABP4 LRFN4 GADD45GIP1 EIF3K ABHD14A PSMB10 TMEM259 ATAD3A GIT1 PEF1 DTX3 NDUFB7 P4HTM UCKL1 MRPL20 SLC25A11 THAP11 ELP6 NR2F6 CD320 MRPS18A SSU72 UBALD1 BAP1 PHETA1
SMG5 ST3GAL3 DDT FAM234A TOM1 TFEB FBXW5 MMAB ST6GALNAC4 MED25 PACS2 ALKBH7 REXO1 ROMO1 PWWP2B RFXANK BBLN TRMT2A CCDC124 POLRMT DOHH QTRT1 SNAPIN MZT2A MRPL54
